CTD Gene-Disease Associations
Organism: Homo sapiens
Source: Harmonizome
Disease-gene interactions from manually curated literature

Colitis, Ischemic: TNF, IL6, IL10, CXCL10, CASP3
Ectrodactyly, Ectodermal Dysplasia, And Cleft Lip/Palate Syndrome 1: EEC1
Immune dysfunction with T-cell inactivation due to calcium entry defect 1: ORAI1
Deafness, Autosomal Recessive 67: LHFPL5, TBX6
Schnitzler Syndrome: IL1RN
Amyotrophic Lateral Sclerosis 7: ALS7
  A type of ALS with loci associated with the disease located_in chromosome 20. (Human Disease Ontology, DOID_0060199)
Paraquat lung: SKIL, SMAD7
Multiple synostoses syndrome 2: GDF5
Pneumonia, Bacterial: PGD
Distal arthrogryposis type 2B: TPM2, TNNT3, TNNI2, MYH3
Microphthalmia, Isolated 4: GDF6
RENAL TUBULAR DYSGENESIS: ACE, REN, AGTR1, AGT
  A developmental defect characterized by absence or poor development of proximal renal tubules. (Human Phenotype Ontology, HP_0008660)
Epileptic Encephalopathy, Early Infantile, 2: CDKL5
Epidermolysis Bullosa, Junctional, Non-Herlitz Type: LAMB3, ITGB4, COL17A1, LAMC2, LAMA3
NIGHT BLINDNESS, CONGENITAL STATIONARY, TYPE 1B: GRM6
Long Qt Syndrome 9: CAV3
Congenital adrenal hyperplasia due to 21 hydroxylase deficiency: CYP21A2
Cerebrooculofacioskeletal Syndrome 1: ERCC6, ERCC5
Doyne honeycomb retinal dystrophy: EFEMP1
Mitral Valve Prolapse, Myxomatous 2: DCHS1
Refsum Disease, Infantile: PEX26, PEX2
Inflammatory Bowel Disease 15: IBD15
Neutropenia, Severe Congenital, X-Linked: WAS
Cerebrooculofacioskeletal Syndrome 2: ERCC2
Multiple Endocrine Neoplasia, Type IV: CDKN1B
Joubert syndrome 2: TMEM216
Laryngeal Adductor Paralysis: LAP
Spondyloepiphyseal Dysplasia, Kimberley Type: ACAN
Cranioectodermal Dysplasia: IFT122
  OMIM mapping confirmed by DO. [SN]. (Human Disease Ontology, DOID_0050577)
Macular Degeneration, Age-Related, 4: CFH, FKBP10
